Gene set: Neuronal ceroid lipofuscinoses
Species: Homo sapiens
Database: Enrichr library Rare Diseases AutoRIF Gene Lists
Set type: genes associated with a disease
Resource: https://amp.pharm.mssm.edu/geneshot/

Genes (287):
ABO, ABR, ACP2, AFM, AFP, AGA, AIF1, ANK3, ANXA2, APOB, APOE, APP, ARC, ARF1, ARHGAP21, ARSB, ARSG, ASL, ATF6, ATG7, ATP13A2, BACE1, BAD, BAX, BCL2,
BCL2L1, BCR, BEST1, BID, BNIP3, BNIP3L, BTG2, BTK, C2, C6, C9orf72, CA1, CA2, CA3, CA4, CALB2, CAP1, CASP1, CASP3, CASP6, CASP8, CASP9, CAST, CBS, CCN1,
CD14, CD36, CD4, CD68, CDC42, CDKN1A, CEL, CERS1, CERS2, CERS6, CHAT, CHRNA4, CHRNA7, CIT, CLC, CLCN3, CLCN6, CLCN7, CLN3, CLN5, CLN6, CLN8, CLNK, CNTF, COIL,
COL11A2, COL9A2, COMT, CRB1, CRMP1, CSTB, CTNS, CTSD, CTSF, CTSH, CTSL, CTSZ, DAP, DBH, DCN, DDIT3, DERL1, DNAJC5, DNER, DUSP2, EOMES, EPM2A, ERG, ERG28, F12,
F2, FAP, FAS, FBXO7, FGG, FOS, GABARAPL2, GAL, GALE, GALNS, GAN, GEM, GFAP, GOSR2, GPI, GPX1, GRID2, GRN, GRP, GTF2H1, GUSB, GZMB, H2AZ1, H3-3A, HES1,
HES5, HEXB, HEY1, HOOK1, HP, HPR, HSPA5, IDUA, IGF2R, IGFBP3, IL1RN, IL4R, INS, KCNQ2, KCNQ3, KCTD7, KIT, KY, LAMP1, LAMP2, LGALS1, LUM, LYZ, M6PR, MAL,
MALL, MAP1B, MAP2, MARCO, MARS1, MBP, MECP2, MFSD8, MIA, MT-ATP6, MTOR, MYC, MYH10, NAGLU, NBR1, NES, NFU1, NHLRC1, NODAL, NOS2, NOTCH1, NOTCH2, NPC1, NR4A1, NUCLEOLIN,
OPTN, OSTM1, PALM, PAPPA, PARP1, PEMT, PGC, PGD, PINK1, PKD1, PKD2, PLA2G2A, PLA2G2C, PLA2G4A, PLA2G6, PLTP, POLE, POLG, POMC, POR, POU4F1, PPT1, PPT2, PRCC, PRDM8,
PRICKLE1, PRKN, PRPF6, PSAP, PSEN1, PSEN2, PTP4A2, PTPN6, PTPRF, PTPRN, PTTG1, RAB14, RAB3IP, RAG1, RAPGEF1, REN, RHO, RHOA, RILP, RLF, ROCK2, RPE, RPS6KA1, S100B, SACS,
SCARB2, SCN1B, SCP2, SCT, SEL1L, SEMA3A, SGSH, SIL1, SIRT1, SIRT2, SLC1A2, SLC1A3, SLC22A12, SLC2A9, SLC39A7, SMN1, SMN2, SMPD1, SNCA, SNX27, SNX4, SOCS3, SOD1, SPIB, SPN,
SPPL2B, SPPL3, SQSTM1, SRC, SRI, SRM, STAR, STX8, STXBP1, SV2A, TERT, THADA, TLR4, TMEM106B, TNF, TOX, TP53, TPM3, TPP1, TRAF2, TRAM1, TRH, TRIO, TRPM1, TSC2,
TWNK, TYR, UBC, UBQLN2, UBR4, UCP1, UQCRC2, VAPA, VCAN, VDAC1, VPS35, ZDHHC3
